# H2AZ1 (H2A.Z variant histone 1) (part 5 of 7)

Organism: Homo sapiens
Source: GTRD 20.06
Method: at least one ChIP-seq meta-cluster of the factor in the promoter, -1000 to +100 bp from the transcription start site

Bound genes, continued:
ENSG00000254699, PYCR2, EYA4, ENSG00000226773, CCDC141, SEL1L3, PDGFRL, CAPN8, ENSG00000240992, AC106874.1, SDAD1P1, CLDN10-AS1, ENSG00000260526, RRS1-DT, ATL3, AC009486.1, KCTD5, CXXC4, KCTD12, S100A4, PEG10, ENSG00000228667, NKX2-1, CAB39L, IGHD1-26,
ZNF467, CHP1, GOLGA3, CLIP1, SNAPC1, DNAAF3, NRBP1, EN2-DT, SERINC4, ITCH, STOML2, ENSG00000237126, SNRPA1, TSHB, ZNF599, ENSG00000223586, HIBADH, ZFYVE19, BTNL9, PATJ, LOC100996361, CKAP5, ZSWIM4, AC011466.1, DAG1,
CCR1, C4BPB, MISO1, ERCC5, PLEKHG5, TMEM223, UBR1, NCBP1, NKD1, AC018521.3, AL391069.3, C1orf167, AP003068.1, ZFHX4, BCL2L15, TCTN3, DOT1L, SCFD2, CLDN7, PARD3, SH3BP5, MLYCD, ENSG00000272662, NDUFA3, ELMOD3,
PDCD5, RNA5SP285, SMG7, FAM222B, ZNF74, MTRF1, KBTBD2, CALD1, CPB2-AS1, LOC100996437, AGA, ERI1, MTA3, ENSG00000268744, SLC60A2, ENSG00000226239, ENSG00000256950, TRGV3, MED9, COPS6, JAG2, MGST2, MCPH1, NEO1, SHLD1,
RSRC2, ZFYVE21, WDFY3, HDAC1, THBS3-AS1, ENSG00000250801, STAM, ICAM3, BAG1, CUL2, ENSG00000267416, AC090912.3, MRPL20, ENSG00000280744, ENSG00000273269, LINC01089, ASAP3, AAR2, LAMC2, THEMIS2, DGKI, ENSG00000184523, IKBKG, ENSG00000255234, AC064805.1,
CORO2A, ZNF341, KLHL9, EFNA3, AMFR, CLPSL2, UNC80, NFU1, SHQ1, TLX3, CEP85L, PPIE, IDH3A, APPBP2, SDK1, GFI1, RPS18, ARL5B, FN3KRP, TMEM87B, GLRX, OCIAD2, ENSG00000282206, SENP1, FAS,
SMU1, AP5S1, MNMIP1, ENSG00000230530, NUTF2P4, GTF2F2, DIABLO, WWP1, CNTN2, TTC12-DT, MOB4, FKTN-AS1, ENSG00000254935, ZNF701, TEX41, DEPP1, THRB, MIR145, CAVIN1, KATNB1, MIR3153, PPCDC, RNU5E-6P, ZNF594, H4C2,
HYCC1, AL160408.4, RNU1-34P, RFPL4AP5, CCDC142, MIR587, IGHD6-25, CCDC146, STK38, XRCC4, STIP1, DKKL1, UQCRC2, CAMTA1, HSPB1, COPB2-DT, TRAV8-4, PBX3, ADGRL1-AS1, RSAD1, ENSG00000214559, SNHG8, FZD8, DHX30, CYB5A,
AL162497.1, IDH1, SLMAP, CCDC136, C6orf132, NDFIP2-AS1, NUDT5, DNAI4, NDUFV2-AS1, MST1R, SMPD4P1, ZNF845, KIF20B, TIMM17A, CCNYL2, TUBG2, EFCAB13, MAP7, NUP93-DT, MARCKS, HGSNAT, ENSG00000249116, TIMM8A, MLLT10, PDF,
AC000403.1, QTMAN, ENSG00000229421, ANKRD17, MAF1, NEBL, PCBP1-AS1, WDR12, FAN1, DHX58, GHITM, NAA15, AURKB, SUPV3L1, VANGL1, SUGCT, GNAT3, ARID3A, NEK7, ENSG00000253217, ENSG00000258999, ZC3HAV1, ZNF18, OPRPN, PIK3CG,
CFAP298-TCP10L, RFC5, MCRS1, BRD7, PCDH7, MARCHF6, ENSG00000264659, EIF2AK3, TMEM165, GRK2, ENSG00000186854, COMMD6, NTAQ1, PHF6, ALDH3A2, CC2D1A, NT5DC4, TMEM196, GCAWKR, GPR3, GTF2H4, ZNF672, AL591222.1, MSR1, TXLNB,
LINC01833, GUF1, ZNF780A, MFHAS1, CWC27, JUP, AC009654.1, MTIF2, CFL2, ANKRD54, NRG4, CDAN1, AC019254.1, BANP, C5orf24, AC062032.1, METTL26, CHRNE, ENSG00000272752, AC009495.3, ENSG00000225046, ENSG00000277269, FAHD2B, YWHAB, ENSG00000225238,
LINC02366, BCDIN3D-AS1, RAVER2, NSMCE3, CCNE1, IGLV3-19, DGAT2L6, SPEM2, RAB8B, RNF130, FGL1, TMEM235, PEX26, PPIL2, LOC124900217, EPC1, ENSG00000278986, ENSG00000223866, NEDD9, WDR11-DT, ABO, BRCC3, ZNF776, REST, AC134349.1,
ENSG00000274760, RNA5SP222, RNA5SP183, ZNF28, NOP56, NKX2-2, NDUFS2, RPL23AP7, BOLA3, STMN3, ZFHX4-AS1, PDCL, CEP89, ARHGEF17-AS1, DDX47, CACTIN, ENSG00000251015, PLD3, EEA1, EMG1-1, LL22NC01-81G9.3, RPL23AP71, HSD17B6, ZNF273, DDX51,
RAPH1, INTS1, PLCB3, GRAMD1C, ACOXL, H2BC6, ZNF517, CCNG2, ENSG00000250195, MSANTD2, TRAF3, PYURF, AP001972.4, GPM6A-AS1, ENSG00000267314, MAP2K6, MAP7-AS1, ENSG00000267324, LOC124900372, RAPGEF2, SQLE, SULF2, PINX1, CCDC102A, AK2,
RTN1, NOS1, LINC01409, PDCD6IP, GOLGA7B-DT, NCOA5, TENT4B, ERI2, GRIN2C, SURF2, SEPSECS, SUCLG2, AC233266.2, NAALADL2, ENSG00000253535, NBR2, SS18L2, CPNE3, CLEC16A, CDC20-DT, RSBN1, CSTF1, SPOPL, DYNC1I2, TERT,
NRSN2-AS1, ENSG00000254569, SIAH1, PPP3CC, BCO2, TEDC2, POPDC3, L2HGDH, IGDCC3, IL6ST, ENSG00000258114, TOLLIP-DT, TADA3, RBM15B, ENSG00000274836, SUSD3, ENSG00000233275, SACS, JPH3, DNAI7, CENPA, ENSG00000231747, ENTREP1, LOC124901165, ENSG00000267082,
CPED1, CCDC30, ENSG00000235237, TRPM2, CFDP1, AC068880.3, KIAA0319, ENSG00000274293, FAAH2, LINC01356, ENSG00000229155, AC147067.1, ZMIZ1-AS1, CALCOCO2, TEX2, ENSG00000260443, TRIM16, DCLRE1C, EMC7, ADAT1, ENSG00000276141, KIRREL3, HIPK3, GMFB, GGNBP2,
CDIP1, ASB6, PIERCE1, STAG3L5P, RNA5SP304, DNAAF4-CCPG1, EPB41L4A-DT, TPO, MMP17, EBI3, SYNGR2, GTF2E2, ALDH1L1, INTS6, PSEN2, PIGF, ENSG00000253582, ALOXE3, CNPY4, MARK2P19, CRYZ, GNAT2, ENSG00000266824, TUBE1, KIAA1755,
ENSG00000236944, LOC389602, RNF20, ACYP1, GLIS3, ENSG00000236123, TMED2, SLC25A40, AC078802.1, AC106894.1, COG8, RNA5SP361, D2HGDH, SNHG10, ENSG00000255027, ENSG00000187988, OVAAL, PSMD10, UTP25, ENSG00000259712, BCAN-AS2, LGALS3BP, BLZF1, ENSG00000253125, LOC105370769,
NSUN7, SMARCAD1-DT, BCAS4, DCTN3, PLCG1, ITLN2, ENSG00000180385, GDPD4, TFDP1, AATF, LOC107984948, FAM193B, MAP1LC3C, GRHL2-DT, TBX10, ARMH1, GLMN, MAPK6, ENSG00000264058, NOTCH2P1, SSRP1, DORIP1, ENSG00000250603, RBMS2, RAB35,
AC003092.1, ARFGAP3, KPNA1, TNNT2, MAP2K2, ENSG00000216475, LUC7L, DPY19L4, PIK3C2A, AC083801.2, UBE3B, RNU6-518P, LINC01733, GPALPP1, ENTPD7, ENSG00000281641, BICC1, ENSG00000260729, ENSG00000230555, SRI, ENSG00000144785, CTXND2, FSCN1, NUDT16L1, HAVCR1,
ULK4, LOC124900522, CHSY3, MRPL10, TGFBR3L, SNRNP25, CYB5R2, MRPS16, HOXC-AS1, BAIAP2, PPP4R2, RUSC1-AS1, SMARCE1, ENSG00000272562, TRPC3, CCDC107, MIEN1, TIGD2, AC092941.1, DOLPP1, PPP1R1B, EMX2OS, CHUK, MRPS21, OXA1L,
ENSG00000279865, PDS5B, SOX9, AC021733.2, ZNF84-DT, RNF122, LGALS7B, AC078846.1, YES1, CEP295, ENSG00000275674, MVD, RNVU1-19, FRG1CP, HSD17B2, ENSG00000256851, CILP, FAR2-AS1, MARS1, CNIH1, TPRXL, ENSG00000234678, ENSG00000229107, C19orf12, RBM5,
NRIP1, WIPI1, UBE2D1, CDC42EP5, ENSG00000279048, DMAC2L, FAM239A, PCSK1, SCUBE1-AS1, MGAT4A, ARSJ, CDC42EP3, P2RX5-TAX1BP3, ENSG00000235072, AL163953.1, SMOX, RAP2A, FBXL2, IFT80, LAMTOR5-AS1, LTV1P1, REPS1, PGK1, ENSG00000258620, AKT1S1,
ENSG00000235930, ENSG00000280186, SHH, RSPH3, GGA1, FBN3, ENSG00000271938, CDADC1, ANO1, LOC105372710, MIR6068, MIR4795, ENSG00000237854, RAB24, LINC02299, EPOP, LGALSL, ENSG00000214900, NAV1, ENSG00000273154, ENSG00000232756, FAM13B, ESF1, GALNT14, ABTB3,
LRRC37A11P, PMS2P4, KRT16, LOC105370969, NSUN4, MARK3, ENSG00000250629, SENP5, RPP25L, AMACR, RBBP8NL, PLXNA3, BMP7, AXL, DRC7, KRIT1, ENSG00000228111, AC015819.2, MLF2, AKR1A1, ENSG00000253228, HLF, CRPPA-AS1, AC009118.2, RNASET2,
CFAP54, APOBEC1, ENSG00000271118, BAZ2B, RBMS1, MIR2276, MLPH, FEM1C, DAP3, AC055716.3, TADA1, GALE, MIR3621, TRMT6, TENT4A, PPP1R3E, AC111152.2, PACRG-AS2, RNU5D-1, MIR1293, NHSL3, ZCCHC4, SNORA13, SOCS4, ENSG00000229498,
LINC00862, AC012507.3, XPOT, NFRKB, LINC02941, NKX3-2, NXN, IGBP1P5, RNF146, TTC19, ENSG00000231544, MTIF3, RPS21, KRT18P23, RBPJL, LOC124900637, CEP97, IQCF1, ENSG00000228393, ETV1, RNASEH2B, PTP4A1, IQCC, C1RL-AS1, NTNG2,
ODR4, RAB17-DT, ITGAM, PMS2, RPL13P5, ZNF337, TIPRL, AL121820.2, NUCLEOLIN, SMURF2, ENSG00000239969, ENSG00000218048, GCFC2, COL27A1, ENSG00000276805, C6orf62, LMX1B-DT, ENSG00000276673, RPL21P88, HAGLR, CYP51A1, FOXA1, LRRIQ3, CALCRL, SELENOK,
ZNF234, MPP2, KANK2, RIDAP1, RIMOC1, DYNLL1P6, ENSG00000228737, HIVEP3, PROM1, AC118658.1, RNASE7, UQCC6, ZNF502, PSMA1, CALU, PPP1R2, C22orf46P, ENSA, PPP2R2C, SLC30A9, AP002478.2, ACE2-DT, ETAA1, PSMD12, NOCT,
LINC02048, SQLE-DT, AC013726.1, CCNE2, LZTFL1, NKRF, TEX47, PTPRO, LYSMD1, TLE2, CDC50A, AC074194.1, ERCC3, DHCR24, RNU6-428P, PECR, ENSG00000267530, ZNF697, NSA2, TSR3, LSM2, TAF10, ADPGK, RNA5SP448, PSMB7,
XPA, CEBPZOS, VAPA, PDK3, BAALC, INO80B, HNRNPC, AL683887.1, SMIM13, SNAI2, MAP3K4-AS1, IST1, ZPR1, SSBP3, ENSG00000226825, DGKA, PDZPH1P, EPB41, LUCAT1, ZNF407-AS1, ENSG00000233487, ENSG00000228616, RFPL2, CBR4, ZGPAT,
TSTD3, PORCN-DT, GRAP2, GRB14, RPS10, KIF18A, OLFML3, FBXO42, SF3A3, TBC1D32, TMEM74B, EPHA1-AS1, PLSCR1, ENSG00000271099, CACNB2, RCC1L, PRKCD, FBXW5, TTC23L, SAMD15, PTPN7, CYP4F3, TLCD1, FRMPD2, ENSG00000220734,
RNU6-684P, ENSG00000214853, DCAF5, AL357140.2, ENSG00000260209, CAMTA2, CFAP36, ENSG00000250961, AC073323.1, PRDX1, ADCY6, FOXP4-AS1, HEBP1, AL360268.2, VXN, LIMK2, ELP6, BCRP2, PRTG, ENSG00000272994, BSCL2, ENSG00000253290, AL034546.1, RAC3, ENSG00000261147,
ERCC1, SLC9A5, POLG2, SHROOM2, GPN3, NOTCH1, RBBP8, ZNF706, SNRK, ICA1L, CFAP46, IFI44, SLC71A2, ENSG00000228432, NPHS1, CLTA, MUS81, ZMAT3, SAMHD1, EML1, CDK18, POLA2, ENSG00000230124, MCM10, DPYD-AS2,
NCAPG2, CSF1, RFX6, ENSG00000228481, HDAC5, GNA15-DT, EIF2B4, ACTR8, MFAP3, LPGAT1-AS1, RPL5P16, BBS12, FAT4, IFT74, ZDHHC17, AC116021.1, LOC100506235, C20orf144, S100PBP, AC097358.2, TMEM45B, TIGD3, RNU6-505P, UTP18, OCLN,
SLC7A5P1, STPG4, SGCG, POLR1E, AC119868.2, RAE1, MICU1, RBM14, ENSG00000236153, FKBP14, PJA1, AC023790.2, TRAK2, AC108002.1, LOC105369167, ZBTB12, MEX3A, MSANTD2-AS1, ENSG00000230091, ENSG00000176912, RSPO2, DHDDS, PCDHB11, IFT88, TMUB1,
PEX2, AC010997.3, AMIGO1, ENSG00000258519, AHI1, RHBDD3, ENSG00000267179, AC116036.2, ZNF573, USP13, UGT8, H1-9P, CHAF1B, A2M, GMEB1, RPL23AP21, IGF2, DCST2, GLRB, AXIN1, ZBTB21, ERCC2, MYBPC1, RNA5SP72, LINC01093,
GEMIN2, DDX11, ENSG00000223473, ENSG00000283411, ENSG00000260927, MAT1A, TBC1D5, LCE1A, LOC105372061, LHB, APH1B, SLC49A3, AGTRAP, HVCN1, NBPF14, ENSG00000279243, KRT20, UGT2A3, LINC01471, ENSG00000237655, PPP4R3B-DT, LRRC3-DT, DIAPH1, ENSG00000235129, ENSG00000237637,
STARD8, PLAG1, PELP1-DT, SSR3, TMEM258, COSMOC, RCCD1, SPR, HAUS3, NPR1, MIR4661, ZNF446, GPHRA, LINC01205, GPR148, FOXP4, INSR, LHX2, ENSG00000272139, RALA, CYP2A13, RN7SL101P, LOC105372253, ENSG00000256943, PTS,
FEM1B, ANKRD46, AC245088.2, TRIM5, FBXO4, MIR4510, RNU6-999P, SOCS3, IPO11, SERF2, TBC1D31, GDPD1, PKHD1L1, AC015795.1, ENSG00000267312, RN7SKP129, GDAP2, KDM3A, MTMR2, AC092327.2, DDX11-AS1, SPPL2C, ENSG00000236580, CCNB1, CATIP-AS1,
HCRTR1, CILP2, LINC02372, SNTB2, AL691482.3, GUSBP2, MAP3K2-DT, ATF6-DT, RPS15, SGMS1, ENSG00000220291, TMTC1, PDP2, APEX1, FPGS, ENSG00000184220, ARID4B, SNX17, TMEM209, CHRM1, PRR16, LAMC1, SPSB3, ENSG00000272710, ENSG00000220804,
ENSG00000230337, TOP2B, SIN3A, CATSPERD, DCAF16, GNAO1-DT, TSPOAP1, AL512604.3, PRKAA1, DAB1, IMPACT, DBF4, PRKACA, ENSG00000213082, VPS13A, SLFN5, LRRD1, HHEX, OR1X5P, LINC02971, IL5, STOML1, OXCT1, CEP192P1, RAET1K,
ANKEF1, ZNF205, TMEFF2, GABBR1, BLOC1S3, DHX15, UEVLD, LINC02310, BEAN1, NFATC2IP, LMOD3, EME2, SLC35A3, LINC01526, NOL6, ENSG00000283224, C10orf95-AS1, LRCH2, PGD, TAP2, TAB3, SLC2A6, VPS18, ERF, ENSG00000255045,
ITPKA, AC016382.1, ENSG00000250620, PARD3B, ICE1, RNU6-167P, ATP6V1G1P2, LOC101927993, AC091564.2, FAM111A-DT, ALG14, TMEM277P, IGLV6-57, CDK13, TTC41P, AC015911.2, LOC101927657, FADD, SYT3, CTSS, WRAP73, TMEM177, ZNF548, TMEM65, SCNN1G,
ARL16, IDH3G, SETD5, AL034428.1, STRIP1, LINC02863, LRRC71, RFFL, PRKAA2, COPS5, WDCP, ENSG00000280122, ENSG00000232492, TNFRSF10A, FAM25A, AQP4, NUFIP2, ENSG00000213579, AL645608.1, CKMT2-AS1, NDUFS7, MAP3K9-DT, ENSG00000279605, ENSG00000249745, MIR212,
TTC39C-AS1, LOC100128052, TRAPPC5, NSMCE1-DT, CCDC82, TSPAN1, ZNF658, BLOC1S5-TXNDC5, NMUR2, ENSG00000256742, MT-ND3, VTN, ZNF691-DT, AC010223.1, PROM2, ORC4, SEC13, ORAI3, ANXA1, MBNL3, ENSG00000255819, TDG, BCL10, METTL22, FHIP2B,
SLC7A6, PIK3CB, BDNF, ARHGEF28, ENSG00000267059, ENSG00000213247, ZNF235, RPL17, BAMBI, DEPDC1B, MIR4733HG, ATP2A1, ESCO2, ENSG00000227685, FDX2, HOXA10-HOXA9, POGLUT3, ABR, AL049780.2, ENSG00000219391, TRPM4, NCBP2L, PARL, CLDN6, DPH3,
ISLR2, PFN1, INF2, ALAS1, HABP4, GLI4, ATG10, DYNC2H1, AC243571.2, EPB41L5, RPUSD3, RAC2, COX7C, LMNB1-DT, DOC2B, AP1S2, MRTFB, RPL7L1, C1RL, SRSF11, SNX21, FRMD3, CADPS, ENSG00000269516, TDRD7,
ENSG00000258256, CD164, AP005432.2, COX19, TNNI3, PIK3R3, ENSG00000227864, RNU11, MYOCD, ARL4C, ENO4, HCG20, CSGALNACT2-DT, PAM, FBXO34, AC079193.2, IL17RC, TIFA, CCDC186, BTN2A1, HYAL3, FAM20B, MIR5696, TSSC2, SCGB2B2,
ENSG00000270332, EIF2B5, ZBED8, ETV5, FLNC-AS1, TMPRSS7, AC114956.1, ENSG00000261226, OR2I1, BAIAP2-DT, TMEM11-DT, EIF1P5, RNASEH2C, LZTS1, MPST, ENSG00000260213, ENSG00000166848, UBL7, HAUS8, USP34, AL160291.1, PDGFRB, CLDN12, IMMP1L, NELFCD,
AL589986.1, LNX1, SMS, NCBP2, ZNF75D, ASL, AP1S1, ENSG00000236519, ANKRD55, ENSG00000271109, CCDC12, ENSG00000250644, AC005972.1, TSPAN33, POLR2M, NDUFA5P7, NME5, ENSG00000246596, LINC02219, BDKRB2, ZNF575, DCAF7, ENSG00000271335, ENSG00000261595, CXCL3,
ENSG00000253823, SRRM4, RBCK1, EXD1, NCAM1-AS2, DBR1, HOGA1, LOC105369147, IMPDH2, ENDOG, TLN1, DDI2, AASDHPPT, FAM167A, SLC37A2, ENSG00000230617, ENSG00000237004, DHX36, UBTF, DCTN4, ENSG00000232212, KIAA1191, RSL24D1, SH3BP2, ENSG00000236591,
ENSG00000250359, PTPRH, MIR3180-4, ENSG00000237553, DNTTIP2, ROMO1, LOC124900370, SMIM10L2B, CEP72, DNAAF9, PDCL3, TMED9, TMEM126B, PIGB, GLULP1, DHRS4-AS1, ENSG00000249262, ENSG00000256407, PLSCR5, G6PC3, ALDH16A1, ANKRD53, NUFIP1, AL353801.3, NTN4,
KRT7-AS, RNU7-74P, BMX, SMAD7, AC004869.2, ENSG00000272438, SFRP4, RNA5SP170, EPCIP-AS1, PRTN3, AL359258.2, LGALS8, FRMD8, ITFG2-AS1, FIS1, METRNL, GTF3A, ZNF561, NFKB1, OOEP, ENSG00000176700, CCDC120, TRPC6, TRIM34, FOXD3-AS1,
ENSG00000227722, BLTP2, ENSG00000186184, IFI16, ENSG00000228175, GPATCH2L, AC242426.2, NFYB, DARS1-AS1, CDK5R1, NXPH4, CERKL, HPX, UNK, FBXL12, TEPSIN, ENSG00000213981, AGAP3, HTN1, NSFL1C, DDX6, LIPG, PPM1F, LOC124900891, SPCS1,
ATG9A, KPNA7, FAM86FP, MMP7, AGL, SEPTIN12, LINC02169, ENSG00000220739, LOC124904965, YWHAQ, MIR924HG, ARHGAP27P1-BPTFP1-KPNA2P3, GTF2IRD1P1, DGKQ, GYG1, TPM3, ENSG00000261761, MFSD8, GPRIN3, EZHIP, NUDT18, SEZ6L2, VPS26B, CCDC157, NKAP,
DCAF4, RAD50, CRLF3, MRPL19, TMC7, SPINT1, SERTAD1, AP005329.3, KIF12, NIFK-AS1, ZNF581, ENSG00000263293, LINC03019, SORCS2, STAG2, TRIM28, LHPP, ANXA10, KIF13A, LONP2, SSU72, PHKA2, RPSAP62, NELFA, STXBP5,
WASF1, AC087521.1, FAM86KP, CSTF3, AFDN, KCNMA1, AL157400.3, REV3L, RTL8C, ENSG00000258941, ENSG00000230385, BEST1, ATP6V0C, RPS6KC1, ENSG00000239985, SMPDL3A, KRTAP3-2, MUC19, CCDC144NL, MTPN, STK11, DDIT3, ENSG00000232917, UTP3, S100B,
DNAJB13, CPNE5, PRAG1, PIR, AOX2P, TSC22D2, ENSG00000230882, ENSG00000230821, PRPS1, H3C12, AC010198.1, PLBD1-AS2, NISCH, CHODL, TTC28-AS1, ZBTB22, EXOSC10, HDAC11, LINC01426, IKZF3, UBE2L3, AC013437.1, KCTD11, MROH6, AANAT,
PRKD2, PRODHLP, SAYSD1, NSL1, PTPN6, ZMIZ1, KLHDC4, SCARNA17, ANKRD44, GALNT10, CSTB, HHLA2, AFP, WDPCP, RBM17, WFS1, FBL, DAZAP2, AF129075.2, ENSG00000280266, STYX, RPL10L, AC106871.1, NTNG1, PDCD6,
ENSG00000263212, RNA5SP377, GNB2, IPMK, ZNF543, TTC13, BRD10, IL1RAP, ZNF597, KDM2A, FERRY3, TRIM33, LINC01162, ZNF764, OSTN, PRPF6, RSPH14, NSMCE1, ENSG00000275294, LOC124906892, ENSG00000230710, CFAP299, SUGT1-DT, TMTC2, ADAP1,
EFL1, ACVR1B, APBB1IP, PFN2, PDIK1L, LOC101927588, NUDT21, ENSG00000235151, LOC124900887, SAMD4A, ENSG00000274702, LINC02985, LOXL2, LRRC75B, ABCD4, ENSG00000231207, ENSG00000224988, ENSG00000251182, VTRNA1-2, ENSG00000244265, RAB13, ZNF565, L3MBTL2, TJP1, PDXK,
LINC01825, ENSG00000213888, BAP1, SUSD4, LINC02482, HNRNPH1, RAD54L, LOC105374428, GPR162, TSHZ1, CLEC12B, SACK1G, PIGL, PRKRA, Z98752.4, SLF2, NDUFB1, AC010487.3, MPHOSPH10P1, ENSG00000227938, RPL19, ENSG00000248101, TEX12, SIRT4, ENSG00000279660,
RAMP1, CALCOCO1, ENSG00000249378, EFNA1, HMGB1P30, RACGAP1, RNASEH1-DT, LOC105372990, TMCC2, ENSG00000271443, SNPH, NDRG3, MIR3689F, ARHGAP5, MIR4727, MICAL3, H1-10, SUV39H1, GATA3, AL117378.2, ZNF20, PPIG, POLA1, CUL7, PCYT1B,
IRAK4, MEN1, SERPINB8, ENSG00000269014, TERF2, HIP1R, AGO1, ARMCX3, ENSG00000264813, PAPOLG, ARHGAP15, IGLV9-49, BCRP8, LINC01206, BAG4, ATP12A, PAPOLA, ENSG00000255664, ENSG00000280134, NAA50, ABHD14B, ZNF398, PTPRF, CMTM6, NPY5R,
CYTIP, NBN, ENSG00000256221, CTDNEP1, PTH1R, FZD1, FBXL19, CIMAP3, ENSG00000255581, RPS3A, ZNF766, ENSG00000247699, ULBP1, LRRC74B, ENSG00000258446, ENSG00000215094, ENSG00000256248, KRT10, GSTO1, LINC02288, PAICSP2, CLU, HNF4G, CLEC2B, RPS27,
FAM86B3P, SMARCC1, ENSG00000273571, PLBD2, CDH2, LINC01108, LINC01931, MIR193A, LINC00376, LATS2, ATP8B3, ABHD14A-ACY1, RTN4R, AC079305.1, MARCHF1, EID2, LRP10, BACC1, ATP6V1G2-DDX39B, RHOT1, SLC25A25, HLCS, CCDC194, LINC-PINT, SLC28A2-AS1,
RAB6A, GIMAP4, NT5DC1, AL132712.1, NMD3, GTF2H1, MOSMO, RN7SL492P, LOC124902803, AC121761.2, TRABD-AS1, MASTL, PRO1804, ENSG00000203546, PRPF31, CITED4, C12orf76, CELA3B, FANCL, ENSG00000254333, ENSG00000258017, ACADSB, SLC39A14, ENSG00000262633, PTPRN,
UFSP2, SLC25A23, PARVB, LVRN, TPM1, DOCK2, AC127526.1, PIK3C2B, DOCK3, MED27, UQCRQ, OSTM1, LOC105372524, PON2, SERPINA13P, ENSG00000268889, TNFRSF21, ENSG00000224829, RSPH1-DT, ACO1, SNAI3-AS1, H4C3, NPSR1-AS1, HSPH1, AC131956.2,
LPCAT3, MRFAP1, TMSB10, TMEM129, ZC3H11A, ZNF37BP, LINC01623, MLLT1, PACSIN3, ZNF490, HS6ST3, ALPK2, RNA5SP150, AL031848.1, CYBRD1, SLC25A30, SLC17A7, HOXC5, MIR4500, ENSG00000279029, SNHG7, MAU2, LINC01315, PPIL6, ZNF317,
LRRIQ1, CZIB-DT, GAB1, RPL23AP79, MBTPS1, ZMAT1, SMPD1, TRIM69, COBLL1, RPF2P2, RBM10, RABGEF1, ENSG00000257830, SLC68A1, MDH1B, FAM3C, ENSG00000215124, ABHD17B, SLC25A4, DECR1, DOK7, LOC124900407, PEPD, PHF7, RDH13,
CABCOCO1, JAK1, RAB3IP, PHF21A, THAP9, ENSG00000267228, RNF5, PRPF4, RTN4RL2, LGALS1, CD83, LOC107986277, FOXN2, SELENOH, MIR659, DRAM2, KRI1, GJB5, TOGARAM1, LOC100288416, YY1AP1, RNU6-643P, CXCL8, VWA8P1, CDC25A,
KLHL6, H6PD, ENSG00000257564, FAM219B, ENSG00000250356, C12orf43, CMIP, AIFM2, SH3GLB1, AL157904.1, ZNF485, RNA5SP22, PGAP2, EIF4A1, LOC105375875, ROCK1, KCTD19, RGS20, HDHD5-AS1, PLCXD2, ENSG00000137843, RNF150, ENSG00000254536, DRC8, RPL8,
RTF1, AC124861.1, ENSG00000214111, KCTD16, OARD1, ENSG00000238156, PWWP3A, CLPTM1L, HBA1, SPATA6, LGR5, SPRY3, RBM26, KDM1A, MAPK12, AL359378.1, NUDT6, GCHFR, NCBP3, SNRPG, TMEM115, ENSG00000272888, CFLAR, LINC02272, ZFP30,
UBA6-DT, ACOX3, SETD6, LINC02265, AC017048.3, THOC6, PRIM1, PRLR, LINC02688, NPM1P36, TREML4, MAN2B2, FIZ1, GAREM2, POLR1G, OSCAR, COL6A2, B4GAT1-DT, TRAPPC12, ENSG00000231378, GSN-AS1, NUDT19P5, TMEM161B, TTI1, ENSG00000219375,
AL359095.1, ELF1, LINC01559, CABIN1, CCNC, ZCWPW2, ST6GAL1, RNA5SP218, ZNF282, DENND2C, ENSG00000276116, REPS2, BEND7, SP6, ENSG00000275645, AMIGO3, PRR19, ZFPM1, DPP7, TMCC1-DT, NAA38, ADAM11, NKX2-8, NCBP2AS2, MIF4GD-DT,
CDK9, ACAP2, PICALM, ENSG00000283233, ANKMY1, ENSG00000266013, FAM171A2, ENSG00000231881, AHRR, TPRA1, RN7SKP196, MIR4757, ENSG00000235366, SPTBN5, ZC3H8, LRIG2, CRTC3, DOCK9, AC004825.2, C5orf63, ZNF280D, ZC4H2, AP000842.1, CREG1, ENSG00000251802,
EIF1AD, HMGXB3, ATG4D, KDM5A, PRCP, GET1P1, ASGR1, ARRDC1, SLC25A42, USP12, AP000879.2, SDR42E1, EDAR, FNDC10, EDRF1-DT, TMEM127, CLCNKB, PLEKHG3, AC010913.1, EXOSC2, TCP11, TWNK, TSNAX-DISC1, HIBCH, TMEM184B,
CEP290, RPL22L1, HOXC13, NPRL2, RPS3AP7, RNU2-2, NAPRT, CMTM4, TTPAL, LINC00523, MPC1, AC008632.1, ENSG00000257580, SERGEF, HSPB8, LSM14A, VTA1P1, EVI5L, IFTAP, SRSF10, DNAJB1, TTC1, FA2H, ENSG00000283228, SETD4,
GINS4, SH2B1, CDC25C, AL136987.1, SCARA3, ENSG00000238138, PPME1, IKBKE-AS1, ENSG00000229906, TECPR1, SNRNP200, LOC124903372, AHCY, POLR2F-AS1, ENSG00000257129, AC008083.2, PEBP1, EDN1, DIDO1, ATXN7L3B, RNU4-20P, KIAA2012, N4BP2L2, PGS1, WDR35,
KLF15, KRT8P12, CEP83, POLR1HASP, ARSD, NTN3, AL359711.2, DLEC1, ATP5MC3, DCK, UBA5, TFRC, ENSG00000279212, NDUFB6, GRIK5, ENSG00000261575, RIBC1, OCIAD1, ERP44, SZT2, ENSG00000256073, TTC32, CLMB, EMC6, CLYBL,
ENSG00000262587, PCK2, LINC02026, ENSG00000264057, OPA1, FBXW4, PPFIA1, SPIC, CEP63, TMEM185B, RNU6-678P, SOX2, SIRT3, ZNF749, RFX7, ENSG00000254286, VSIG1, DHODH, AP3M1, TXNDC9, SHPRH, GON7, AC011498.1, CDK8P1, WDR17,
SERTAD3-AS1, LINC03022, GOLGA4, ARHGEF5, FAM86C2P, ATP5MC2, CDKL4, AC096736.2, CASP3, TRAV30, EIF4G3, LBHD1, NFKBIL1, ZHX1-C8orf76, ENSG00000237021, COLGALT1, KCNH3, ENGASE, ATP6V1G3, ENSG00000281348, ZSCAN25, LPGAT1, ENSG00000141979, ANKRD35, ATP6V1B2,
SNRNP35, IGLV1-44, PIP4P1, TIMM22, KCNK5, MRPS35, TCP11L1, SCGB2A2, SNORA80B, APTX, RNU6-728P, LAMTOR5, PXMP4, STAU2, GAB3, H2AC14, ACAA1, LINC01490, AC072062.1, BCL7B, RANBP17, ARRB1, DYRK2, MIR4425, RBP5,
ENSG00000234016, APLN, MRPL44, EPS8L2, TAS2R41, CUL4A, MYO7A, ENSG00000226510, TLCD4, PTOV1, MED25, AC010319.3, ALDH1A2, WASF2, LINC02205, ENSG00000259943, ZNF784, TMPRSS11E, RBM38, AC009127.1, SEMA4B, AC004895.1, NELFE, SLC26A4, LYRM4,
IFT54, NOVA2, MIR4479, STK25, AC005920.1, SLC6A15, SIGMAR1, ENSG00000231070, NFE4, NLGN1-AS1, RREB1, RNU6-40P, ENSG00000236456, ENSG00000251516, ATP13A1, MANEA-DT, AL138812.1, CYP27B1, COL12A1, LOC124900361, MEAF6, TMBIM4, LSM7, GTF2F1, IL18R1,
PPP2CB, HSCB, PLCH1, RPL35, TGILR, ADAMTS7, MIR3936HG, RIC8A, ECHDC1, TRPM6, LOC100420775, LANCL3, NR1H3, EIF5A2, ENSG00000232999, IGSF3, RASAL1, MTHFS, SLC41A2, NUCB1, CCN6, CHMP5, TM4SF4, MIR3937, ENSG00000233108,
LINC03048, ENSG00000223458, VEPH1, AVPR2, A1BG, CHID1, MIR4521, JADE3, PKMP3, ENSG00000249996, LINC00173, WDR76, ABCD2, ITGA10, VEGFB, SLC36A3, CLN6, SNHG31, GABRQ, AL031432.3, RNU6-500P, MFN2, PLCB2, LMAN2, PTBP1,
BST2, ADH1C, ACTR5, GH2, AC084082.1, MIR3613, SLC7A10, SULT6B1, ITGB2, ENO1, AP001269.4, FAM151B-DT, ZC2HC1A, TSLIG3C, FLVCR1, TRGV7, MRPL50, ENSG00000188086, HBEGF, SMIM10L2A, MRPL24, ENSG00000245768, SNORA14A, EHMT2, TRIM59-IFT80,
SNHG20, COASY, INHBA, DNASE1L1, HIF3A, AC009269.3, ENSG00000256500, AC117394.2, ENSG00000250636, ALG12, EI24, MEMO1P4, ENSG00000254271, CYP4F12, AC092265.1, OR11A1, FAM89B, PLOD3, CNOT6, CREB3L3, CXorf58, GNG2, SLC12A6, NCAPH, TGOLN2,
SND1, KCNC4, ANKRD11, DYNLT2, ENSG00000271399, NDUFV2, SCARNA2, UNC50, HBB, SCRN3, MIR548AW, MIATNB, AL355076.2, INSM2, ENSG00000226038, YIPF1, MIR760, MTCO3P12, LOC101928893, MFAP2, CBX4, AC022098.2, RPS10P24, PNMA5, TAF1A,
AC135050.5, CKAP4, AC138466.1, LSM1, CENPP, HGS, PSMB2, SMIM36, WDR4, GTF2E1, AL360270.3, LINC01915, PIGK, ELFN2, RBBP4, PAQR9, YBX3, LOC105370947, CALM3, FRMD4B, ADGRE3, PLA1A, RNA5SP492, AP006621.4, TCEAL9,
AL451140.1, MED17, LOC105371899, AC122134.1, VPS35L, PKHD1, THAP1, TPK1, DNAJC2, PSME1, CHRM1-AS1, OBSCN-AS1, UBE2V1, CD9, TCF12, CCL3-AS1, NOXA1, BAG6, GPN2, ADH4, ENSG00000255339, DAXX, LDLRAP1, SLC43A1, PHF8,
HLA-C, ENSG00000228956, RAB4B, PDCD11, B4GALT4, SNORD114-21, AL139240.1, CABP1, LIPC, ENSG00000197692, ENSG00000250299, ZNF770, CRLS1, PRKAR1A, RASA3, AL365295.1, PSMG2, ENSG00000283201, LCMT1, ENSG00000268669, ENSG00000249312, GLCE, VAC14, AC073429.1, SEC14L2,
MYL7, PTRHD1, ENSG00000251508, PPT2-EGFL8, ENSG00000256209, SYTL4, SLC37A4, CCT8, CYRIB, SOCS6, LOC105377797, ERCC6L2-AS1, PALD1, FAM153A, CLCN6, ENSG00000272502, ZNF613, FAM199X, ENSG00000245552, LINC02572, KCNA2, SDHAP2, IGF2R, AC093849.1, CCAR1,
B3GALT5, MSRB1, PDLIM2, RAB11FIP2, RNF213, RN7SKP261, PJVK, CCDC127, MTMR11, RN7SKP132, ENSG00000230415, RIOK1, NPHP3-AS1, SLC10A4, SUPT6H, STAP2, GNAI1, TCF7L2, AL391422.3, CDK16, FAM228B, WDHD1, FLT3, DIAPH1-AS1, NARF-AS2,
AC013565.3, POM121, ZNF354A, PTP4A3, WTAPP1, PRPS2, ARPC1B, ENSG00000228506, AL139412.1, ENSG00000226486, ZKSCAN2, PIP4P2, RPL10, MAPK13, STPG2, PXK, DUSP4, LDLRAD4, AC087627.1, SS18, AC000035.1, ETV4, IRS2, RPL15, HBS1L,
NAXE, TAF6L, INSIG1, OR2W2P, NR2F6, PAFAH1B3, B4GALNT3, MARCKSL1, ENSG00000111850, SEC23A-AS1, LYSMD4, MIR583, PIAS3, GJB2, SLC12A2-DT, GPR161, ZSWIM1, PANX1, GTPBP1, NRXN2, FBXW2, STYK1, RAB2B, AC104457.2, MYADM,
STAG3L4, ZNF391, RAPGEF4, CREBL2, LINC00898, TRBV8-1, APOC1P1, LTBP4, BNIP3P44, INPP5E, RNU6-5P, ATP11B, TM9SF2, KIF17, SLC9A7, ERBB4, BRI3, LSM11, APOBEC3F, BZW1, C19orf84, SPINK2, PHLDB2, KILH, AC011509.1,
HYI-AS1, SLC43A2, ENSG00000272081, TMEM187, TXNDC5, LINC02862, EYS, RBL1, RNU6-488P, ENSG00000251424, STAG1, FHOD3, DHH-AS1, KIF22, PPIL3, MIR5197, CTNNA1-AS1, CGN, RANBP3, ENSG00000260608, SNX10, RWDD2A, FNDC3B, RERE, ENSG00000267322,
LOC102723324, AC023194.3, DYRK3-AS1, EEF1A2, ZSCAN9, CFAP100, EIF4E2, DDIT4L-AS1, SEPTIN5, GNS, ENSG00000266969, ATP7B, ENSG00000171714, C5orf46, FTSJ1, WHAMM, LRRC32, ITPR1, TEFM, CLTCL1, ENSG00000228065, RASGEF1C, AC254633.1, AL121790.2, ZNF423,
RN7SL218P, ART5, RC3H2, ARRDC3, WASF3, CREB3L1, CXCR1, CCT6B, BTBD6, ENSG00000233971, ZNF225-AS1, LINC00937, SMIM1, TFDP3, ENSG00000279183, ENSG00000213594, CAPN10, ENSG00000237166, TRIP11, TAGLN2, POLR1B, ZNF574, FAAP24, POLG, AC136475.3,
BLACAT1, AKIRIN1, CAP1, SDHB, ENSG00000237279, HMGCL, CBFA2T3, ENSG00000222974, RPL30, RP9P, NXT2, MIR3925, RNA5SP112, POLR2C, NDST2, CYP4F26P, CUL5, CYGB, ST20-MTHFS, FP565171.1, STK11IP, RUVBL1, MIR3945HG, CIBAR1-DT, LHFPL6,
SLC30A6-DT, AC010336.2, AC020659.2, SMIM7, DAPK2, TMX2, AC090340.1, UBE2H, MARCHF8, CFAP43, RANBP1, PTGS1, MICU2, PUS3, DDN-AS1, IL17RA, WBP4, ATG2B, PRIMPOL, PTGFRN, ELMO3, ENSG00000262539, SH3RF2, DNMT3B, TNNC2,
RNU6-947P, NOB1, LINC02511, ENSG00000273432, BTG3, AC147067.2, SHFL, C8orf82, ENSG00000158747, EML2-AS1, LINC00343, MIR200C, ACTR3, LOC283038, ENSG00000253520, DUOX1, ZNF711, SIK2, MCTP2, LETMD1, NSMAF, SPECC1-DT, CCNYL1, ENSG00000251291, ENSG00000179101,
ZNF487, TMEM266, NPY1R, RNU1-70P, HLA-DOB, RAB33B, ENSG00000269026, USP44, ZNF638, AC016257.1, PEX11A, PRR5L, AC107980.1, AKR1B1, PISD, RFXAP, ENSG00000270866, DIMT1P1, BCKDHA, ENSG00000223838, ENSG00000249843, ZNF778-DT, PCAT7, NUCKS1, EBNA1BP2,
CLPTM1, SNAPC2, MT1X, LINC02454, GNAL, PPP4R3A, SPOP, LHFPL3, CASP2, ABAT, ZNF687-AS1, ATP5PO, MFAP5, GRB2, ANAPC10, FENDRR, EIF3FP3, LOC124902280, KLK4, GDA, SIRT2, AL445248.1, CEP76, JAM2, ENSG00000273155,
FOXO1, TOPORS, CABP1-DT, VN1R90P, FAM131C, CDIPTOSP, CD300LB, ENSG00000219222, PRSS16, RBM47, RPS6P17, AC022929.2, RNA5SP21, ENSG00000279392, MEGF10, TP53INP2, KRT5, ITPRID2, ELAVL1, MRPL45, RAPGEF6, HEMK2, MIS18BP1, CFAP418-AS1, ATP10D,
ENSG00000230492, AC091182.2, MSANTD3, BFSP1, YY1, TSR2, PPFIA2, NXT1, PM20D2, SENP3, ENSG00000282501, CALB2, PXMP2, DCAF15, TNIP3, LOC124900339, PRMT2IP, SHARPIN, MPV17L2, FAM25BP, MRPL38, MIR1915HG, LOC100996660, AC074286.1, FRA10AC1
